Organism: Homo sapiens
Source: Harmonizome dataset GeneRIF Biological Term Annotations
Set type: biological term
Association: gene-biological term associations from literature-supported statements describing functions of genes
Measurement: association by literature curation

Genes (191):
CBS, EPB41L3, RASAL1, PTEN, MAPK14, HRK, GZMB, PTPRR, PAX5, EPHA3, SRSF1, PTPN13, SFN, UTF1, MGMT, SOD1, ZMYND10, POLR1A, EIF2S1, FPR2, LTF, DAB2IP, DSP, LOX, LCOR,
HIF1A, XDH, PML, TNF, MRE11, SYK, STK11, SNAI1, TAB3, SIRT1, STAT3, TBX5, CAV1, CNMD, GLRX, GYG1, C3, NTN1, TAB2, TCEAL7, PCBP2, RN7SK, UCHL1, IRS1, RAP1A,
KL, BAP1, TRADD, KIF5A, ELANE, PCBP1, BRCA2, WNT7A, ID4, HBB, KCNH2, MIR34C, MIR34B, RELA, EED, SAMD9, CXCL8, SUZ12, CST6, PLK4, ABL1, TLR4, PDS5B, EGFR, KCNA5,
COMT, ATXN7L3, CHFR, SGK1, PROC, ELN, PDGFRB, NDRG4, AMER1, NTRK3, CDKN2A, DAPK1, AR, TLR2, KLF4, SLIT2, TP53, GZMM, AKT1, RARB, TRPA1, IFNL1, RAP1GAP, MME, NOTCH1,
NFKB1, PRDM2, FANCD2, SMARCA4, NR3C1, BRCA1, EFNB1, MIR34A, CDH4, RUNX1, RAB11FIP1, CDKN1A, SERPINB9, CXCL12, PYCARD, RASSF10, CHD5, CDH1, MAP2K1, NF2, CTCF, FLCN, DAB2, SCN4A, IGF1R,
SLC38A3, CCNE2, SNAI2, IGFBP7, MBL2, SRC, IFI16, RASSF1, CYP2C19, OPCML, FBXW7, E2F1, RB1, CYB5R2, CASP3, CADM1, RASSF2, FXYD5, FHIT, CCNE1, CCNT1, ADAMTS18, ROR2, CAVIN3, FOXO3,
CDK9, MAP2K4, FEZF2, DCC, PKMYT1, CLIC1, PTPN11, INHBA, CYP2D6, PPP2R2B, MIIP, HOXD10, GADD45G, TES, NDRG2, CLIC5, F5, CTNNB1, ALDH2, TLR9, AIM2, PROS1, PRKAR1A, DPP4, IDH1,
MTOR, OPN3, NBN, F8, CLIC4, TXN, CDK2, PARD3, RAD50, DDX3X, DENND2D, GSK3B, WNT5A, ZIC1, PRDX1, FAM107A

Set: inactivated
